Organism: Mus musculus
Source: Enrichr library MGI Mammalian Phenotype 2017
Set type: genes associated with a phenotype

Genes (46):
- Cdo1 (cysteine dioxygenase 1, cytosolic)
- Drd2 (dopamine receptor D2)
- Duox2 (dual oxidase 2)
- Ercc1 (excision repair cross-complementing rodent repair deficiency, complementation group 1)
- Esr1 (estrogen receptor 1 (alpha))
- Fgf21 (fibroblast growth factor 21)
- Foxl2 (forkhead box L2)
- Fto (FTO alpha-ketoglutarate dependent dioxygenase)
- Galc (galactosylceramidase)
- Ghr (growth hormone receptor)
- Ghrh (growth hormone releasing hormone)
- Ghrhr (growth hormone releasing hormone receptor)
- Ghsr (growth hormone secretagogue receptor)
- Gper1 (G protein-coupled estrogen receptor 1)
- Hnf1a (HNF1 homeobox A)
- Htr2c (5-hydroxytryptamine (serotonin) receptor 2C)
- Igf1 (insulin-like growth factor 1)
- Lhx3 (LIM homeobox protein 3)
- Mark2 (MAP/microtubule affinity regulating kinase 2)
- Mbd5 (methyl-CpG binding domain protein 5)
- Mex3c (mex3 RNA binding family member C)
- Mtor (mechanistic target of rapamycin kinase)
- Ncoa3 (nuclear receptor coactivator 3)
- Npy6r (neuropeptide Y receptor Y6)
- Opa3 (optic atrophy 3)
- Pdyn (prodynorphin)
- Pmm2 (phosphomannomutase 2)
- Ptprs (protein tyrosine phosphatase receptor type S)
- Rasgrf1 (RAS protein-specific guanine nucleotide-releasing factor 1)
- Rims2 (regulating synaptic membrane exocytosis 2)
- Safb (scaffold attachment factor B)
- Sgta (small glutamine-rich tetratricopeptide repeat (TPR)-containing, alpha)
- Sirt6 (sirtuin 6)
- Slc13a1 (solute carrier family 13 (sodium/sulfate symporters), member 1)
- Slc39a14 (solute carrier family 39 (zinc transporter), member 14)
- Smpd3 (sphingomyelin phosphodiesterase 3, neutral)
- Snord116 (small nucleolar RNA, C/D box 116 cluster)
- Socs2 (suppressor of cytokine signaling 2)
- Spr (sepiapterin reductase)
- Stat5b (signal transducer and activator of transcription 5B)
- Thra (thyroid hormone receptor alpha)
- Thrb (thyroid hormone receptor beta)
- Tph2 (tryptophan hydroxylase 2)
- Trp53 (transformation related protein 53)
- Tut4 (terminal uridylyl transferase 4)
- Zmpste24 (zinc metallopeptidase, STE24)

Gene list: MP:0004701 decreased circulating insulin-like growth factor I level
